Organism: Homo sapiens
Source: ChEA3 tissue library, ovary
Content: genes co-expressed with the factor in samples of this tissue

Co-expressed genes (300):
PABPC1P9, MFAP1P1, RP11-424E7.6, RP3-343K2.4, RP11-136I14.3, OR52U1P, GS1-531I17.2, YME1L1P1, ZSWIM5P3, SPANXN5, APOOP3, RP11-3M1.3, RP11-451F14.1, ZFY, ATXN7L2, RP11-248J23.5, RP11-272L13.4, RP11-108N13.1, MTCO2P21, PPM1J, LILRP2, DUSP21, RP11-188I24.1, TRBV5-1, MARK3P3,
PSMA2P1, MTCYBP32, ST13P5, CYCSP24, TMED10P2, HTR2A, CTC-303L1.1, RAB28P5, RP13-383K5.4, RP11-570P14.1, AC013268.3, RP11-453E17.4, RP11-260N14.1, MTND5P19, AP000351.3, DCAF13P1, RP11-340M11.1, BMPR1AP1, CCDC150P1, RP13-39P12.2, PTMAP2, MRPS35P3, GS1-124K5.10, AC006335.11, MSMP,
HDX, FTH1P11, RP11-403P17.5, FRG1KP, RP3-455H14.1, MRPL53P1, RP11-532L16.1, AC073150.6, AC004453.8, CCDC17, SEPHS1P7, FAM47DP, VDAC1P5, MTND3P10, OR14K1, AC005682.6, RP11-467L19.11, RP11-93M12.1, RP11-425L10.1, NRDE2, RP11-9J18.1, CTXND1, RP4-633I8.3, ARL14EPL, RP11-190A12.7,
AC010900.2, RP1-3E10.2, HEMGN, PIGCP1, RPL31P52, CFAP45, ZNF547, RP11-686D22.10, RP11-141P6.1, SPINK13, RPL35P2, ZIK1P1, SALL3, MTND4P35, RP11-618P13.1, RP11-308D16.1, HSPA8P3, SLC24A3, MIPEPP3, INHCAP, RP11-114H7.1, PSMB3P2, AC010150.1, MARK2P8, RP11-524C21.1,
RAC1P4, RP3-407E4.3, CLEC6A, FP325317.1, SPRED2, RP13-512J5.1, CYP17A1, RP11-347C18.1, BTF3P12, C9orf153, LRRC27, KCNJ18, DRD2, AQP7P1, OR14A16, ADIG, TLCD5, DDX18P5, RNF32, GGTA1P, HS6ST2, CTD-3030D20.1, GCNT2P1, USP50, UBASH3A,
RP11-137N23.1, AC006987.4, NUBPL, AC084219.2, EIF4E2, RPS4XP22, TMSB4XP4, FDPSP1, CH17-140K24.5, PRSS42P, MTCO2P27, GOLGA1, SUDS3P1, PRRT1, AL365202.1, FAM124B, ZNF81, SIGLEC7, RSL24D1P8, RPL21P10, CYB561A3, C1orf174, GOLGA8O, BNIP3P42, RP11-366M4.11,
HAUS6P1, LMO2, CALHM1, KDM4D, WDR7, RAET1K, RP11-395C17.1, RP11-77H9.1, CTD-2140B24.4, APOBEC3G, RPS3P6, RPL7P59, OTUD6A, NFAM1, RP3-510O8.3, DDX11L16, PLAAT5, HNRNPA1P46, NFYA, AC096664.1, TPST2P1, RP11-1016B18.1, MTRF1, FGF22, ESAM,
RP11-448K10.1, ELMO1, PRH2, PCDHGC5, SEPTIN7P8, GPR85, CFAP299, TARM1, OTOR, RAC1P3, CTD-2566J3.2, RP4-738P11.4, RP11-284B18.3, SIRAL1, RPS3AP4, CAPNS2, EGF, EIF4E1B, RNF25, P3H4, CPEB3, REEP2, DPCD, RPL12P16, SPATA31E3P,
CADM3, SPAG6, BAK1P1, RP11-290L7.5, RP11-562A8.1, RPL5P6, AC003989.4, CREM, PPP2R2C, PARVB, RP11-437B10.1, AC093162.5, RP4-740C4.5, THAP12P3, RP4-593M8.1, CDC40, NCAM1, SEPHS1P6, RP11-463D19.2, SEC14L1P1, GAPDHP32, ATG14, SCNN1B, RCOR3, RP11-161H23.10,
RP11-1094M14.7, ASIC2, KAT7, CATSPERG, SYF2, CTA-246H3.11, RAD9B, KRT8P4, BGN, TSPYL2, HEXIM2, HEY1, EIF1AY, NEK4, C10orf90, RP1-145M24.1, SLC22A5, GRM8, TSPYL3, TRBV7-2, RAC1P2, GNG2, LHX4, SOAT2, RP11-561C5.4,
TRIM64, P2RY12, RP11-146E13.5, ADORA2BP1, SAMD15, BCAP31P1, AHCYP4, IL7, CALHM5, TRIM60P14, IPO8P1, ACP6, RGP1, TTLL13, BRD7P2, RP11-235P11.1, CTD-2207O23.10, RP11-160C18.2, CLPSL1, MTND2P29, TIFA, AKAP7, RAP2C, MTHFD1P1, MAGOH2P,
KLF17P1, AC073055.2, EIF2AK3, HOXB3, TTC12, PMP2, RPS26P8, EIF4A1P1, AKR1B1P1, AC016734.2, RP11-567M21.3, RERE, AKAP4, RPL12P19, PSPC1P1, RP11-10A2.1, HOXB8, TESC, COG7, CTC-756D1.1, ANGPT4, TFEC, HTN3, ETFBKMT, SLC39A3

Transcription factor: HOXB4 (homeobox B4)
